Transcription factor: Zfp467 (zinc finger protein 467)
Species: Mus musculus
Database: DoRothEA, low-confidence levels D and E
Confidence scale: A (highest, curated) to E (lowest, predicted from motifs or co-expression)

Confidence E, positive mode of regulation (566):
2010003K11Rik, 5031439G07Rik, 9930012K11Rik, AB124611, Abca2, Abca7, Abhd14a, Abhd17a, Abhd8, Abi3, Acap3, Ace, Acvr2b, Ada, Adam15, Adam33, Adamts10, Adamts7, Adamtsl5, Adcy4, Add2, Adgrg3, Adipor2, Adissp, Afmid,
Agpat1, Agpat2, Agrn, Agtrap, Aipl1, Ankrd13b, Ankrd13d, Ano7, Ano8, Antkmt, Ap2a2, Apc2, Apobr, Arap3, Arhgap27, Arhgap4, Arhgap6, Arhgef1, Arhgef15, Arhgef17, Arid1a, Arid2, Arl11, Arpc1b, Atcay,
Atg16l2, Atp6v1b1, Auts2, Avpr2, B020011L13Rik, Bicc1, Bicra, Bmi1, Bok, Brd2, Btbd2, C1qtnf4, Ca11, Cacnb3, Cacng4, Calhm2, Camk1, Camk1d, Camk2n1, Capn10, Card10, Carns1, Caskin2, Cbfa2t3, Ccdc102a,
Ccdc85b, Ccdc88b, Ccm2, Ccm2l, Ccnc, Ccr7, Cd79b, Cdc25b, Cdc42ep2, Cdc42ep5, Cdc50a, Cdh23, Cdh24, Cdr2l, Cdv3, Cercam, Ces3a, Ces3b, Chd3, Chrd, Chrna4, Chst12, Cimap1b, Cldn15, Clec11a,
Cmtm3, Cmtr2, Cnn2, Cnpy4, Col18a1, Col6a1, Coro1b, Coro2b, Cox7a1, Cpeb3, Cplx1, Cpne2, Cpt1c, Cracr2b, Crim1, Crip1, Crlf2, Csad, Csk, Cst3, Cst5, Ctdsp1, Ctu1, Cuedc1, Cyba,
Cybc1, Dbndd2, Dchs1, Ddah2, Ddx31, Ddx56, Dgat1, Dgkz, Dhx15, Dlg4, Dll1, Dnajb5, Dnajc5g, Dnase1l2, Dock6, Dok1, Dok4, Dpp7, Dtx3, Dvl1, Ebf4, Ece2, Efcc1, Efhd2, Egfl7,
Eif4e, Emid1, Emilin1, Enkd1, Entrep3, Ephb6, Epor, Eps8l1, Eva1b, Exoc3l, Exoc3l2, F10, Fa2h, Fam110a, Fam167b, Fam171a2, Fam89b, Fbxl15, Fbxl8, Fcgrt, Fes, Fgd1, Fgd3, Fgfr3, Fhod1,
Fkbp10, Fkbp2, Fli1, Flt4, Fnbp1, Folh1, Foxo6, Fscn1, Fut7, Fxyd6, Fzd7, Gabbr1, Gabra2, Galk1, Gas6, Gbgt1, Gcnt3, Ggt7, Ghdc, Gimap1, Gjc2, Gnai2, Gng7, Gpr137b, Gpr162,
Gpsm1, Gpsm3, Grid1, Gsdmd, Gse1, Guk1, Hcfc1r1, Hdac10, Hhipl1, Hic1, Higd2a, Hlx, Hmg20b, Hmga1, Hmga1b, Hnrnpf, Hoxb2, Hoxc8, Hpcal1, Hs3st6, Hsd17b14, Hspa12b, Hyal1, Id2, Ier5l,
Ifi35, Ifitm1, Ifitm2, Ifitm3, Ifitm6, Ifitm7, Igf2, Il11ra1, Il11ra2, Impdh1, Inafm1, Inf2, Irf7, Isg15, Isoc2a, Isoc2b, Jph3, Jph4, Kank3, Kat2a, Kcne3, Kcnip3, Kcnk15, Kcnq2, Kctd15,
Kctd17, Kdm4c, Kif26a, Kifc2, Klf2, Kpnb1, Lamc1, Lamtor2, Lfng, Lims2, Lrfn1, Lrp3, Lrrc19, Lrrc4, Lrrc4b, Lrrc75b, Ltb, Ltbp3, Ly6e, Lyl1, Mamstr, Map1s, Map3k11, Map3k12, Map4k2,
Mapk11, Mapk8ip1, Mark2, Mast3, Matcap1, Max, Mboat7, Metrn, Mex3d, Mfng, Mib2, Mllt1, Mmp15, Mmp17, Mmp23, Mob3a, Mpc2, Mrpl14, Mrps34, Msi2, Msl1, Msrb2, Msx1, Mus81, Mxra8,
Mylk, Myo15b, Naa38, Naaladl1, Nalf1, Nat14, Ncf4, Nckap5l, Necab2, Neurod2, Nfasc, Nfatc4, Nfe2, Nherf2, Nkx2-1, Nlgn2, Nme3, Nol12, Notch1, Nova2, Npdc1, Npr1, Nptn, Nqo2, Nr2f1,
Nr2f6, Ntng2, Ntrk1, Ntrk3, Numbl, Nyap1, Nynrin, Onecut2, Opa1, Oscar, P2rx5, P3h3, P3h4, Pafah1b1, Pafah1b3, Pak1, Pak2, Pakap, Palm, Pan3, Pard3, Parp8, Patl1, Paxx, Pbx3,
Pcdh12, Pced1a, Pcgf2, Pcsk1n, Pde9a, Pdgfrb, Pgls, Phf8, Phospho1, Pias4, Pkdcc, Pkn3, Plcb3, Pld3, Plekhn1, Plpp2, Plppr2, Plxnb2, Plxnd1, Pml, Pnma8b, Ppfia3, Ppm1n, Ppp1r16a, Ppp1r9b,
Ppp2r5b, Ppp2r5c, Prickle4, Prkd2, Prr12, Prr14, Prr5, Prr7, Prrt1, Psmb9, Psmd7, Ptprs, Pwwp2b, Pycard, Rab3d, Rab5if, Ramp2, Ramp3, Rarg, Rasal3, Rasip1, Rcn3, Rcor3, Renbp, Rex1bd,
Rfx1, Rgl2, Rgs14, Rgs19, Rhog, Rhpn1, Rilp, Ring1, Rinl, Ripk3, Rnase1, Rnaseh2c, Rnf215, Robo3, Rogdi, Rras, Rtn2, Rtn4r, Rtn4rl2, Rusc1, Scarf1, Scarf2, Scn1b, Scn4b, Sdf4,
Selenow, Sema4c, Sh2d3c, Sh3bp1, Shank3, Shisa4, Shisa7, Shkbp1, Shroom1, Sigirr, Sipa1, Six5, Skil, Slc12a9, Slc22a23, Slc27a3, Slc29a4, Slc49a3, Slc9a9, Smad2, Smarcd3, Smg7, Smo, Snapc2, Sox10,
Sox18, Sox8, Spaca6, Spi1, Spon2, Srrm3, Ssbp4, Ssc4d, Ssc5d, St3gal2, Stard8, Stat6, Stk11, Stmn3, Ston1, Sun1, Tal1, Taok2, Tax1bp1, Tbkbp1, Tcaf1, Tcf7l2, Tcirg1, Tcl1b1, Tcl1b2,
Tcl1b3, Tcl1b4, Tcl1b5, Tdrp, Tecpr1, Tex101, Tgfb1, Tgif2, Thumpd2, Tie1, Tlcd3b, Tle2, Tlnrd1, Tlx1, Tmem121, Tmem132a, Tmem160, Tmem176a, Tmem184b, Tmem229a, Tmem240, Tmem273, Tmem51, Tmem63b, Tmub1,
Tnfrsf4, Tnfsf12, Tns1, Tor2a, Tor4a, Tpgs1, Tradd, Trappc2l, Trappc5, Trim13, Trim34a, Trim34b, Trim6, Trim7, Trim8, Trps1, Trpv2, Tsc22d4, Tsen34, Tsnaxip1, Tspan32, Tspan4, Tspan9, Tut4, Twf2,
Ubald1, Ubap1, Ubqln4, Ubr3, Ubtd1, Ufsp1, Unc93b1, Urm1, Usf2, Usf3, Ushbp1, Usp34, Uts2, Vamp5, Vangl2, Vash1, Vasp, Vegfb, Vkorc1, Vstm2b, Xkr8, Zbtb16, Zbtb18, Zbtb46, Zdhhc8,
Zeb2, Zfp141, Zfp219, Zfp358, Zfp386, Zfp428, Zfp524, Zfp579, Zfp580, Zfp719, Zfp740, Zfp787, Zfp865, Zfta, Zmiz1, Zzef1
